# Acute infectious pneumonia

Organism: Homo sapiens
Source: DisGeNET, all sources
Class: Disease or Syndrome

Score 0.1 to 0.3 (7):
CFTR CSF2RA CSF2RB OAS1 SCNN1A SCNN1B SCNN1G

UMLS: C4023112
